Organism: Homo sapiens
Source: ChEA3 tissue library, liver
Content: genes co-expressed with the factor in samples of this tissue

Co-expressed genes (300):
EFHD2, SELPLG, KIR2DL5A, ABHD17A, AC008746.9, KIR2DL5B, KIR2DS4, MYO1G, KIR3DS1, OR1D4, RNF166, TRAV8-5, KIR2DL3, CTB-133G6.1, KIR3DL2, TRABD, KIR2DL1, KIR3DL1, ARHGEF1, AC090955.5, AC092601.1, OR1D5, GZMB, P2RY8, LILRP2,
SPON2, TNFRSF1B, TRBJ2-5, CASP8, PAXX, IL10RA, FCGR3A, KIR2DS1, DASS-397D15.4, PRF1, S1PR4, ZAP70, RARRES2P2, BRAT1, OR1P1, RP1-164L12.1, TRBJ2-7, RIN3, IRF5, ITGB2, RUNX3, GNLY, RP11-413E6.2, MEMO1P4, DUS3L,
IL18RAP, LIMD2, RP11-493E3.2, AIP, S1PR5, OSBPL5, DEF6, RNF126, IFFO1, SUN2, UOX, MYO1F, SSBP4, ABI3, ARL4C, TBX21, DTHD1, GRK2, S100A12, BATF, HSH2D, GPR25, CTSW, ORAI1, IL12RB1,
TAPBP, THEMIS2, NOC4L, ALDH16A1, CST7, SH2D2A, PDZD4, RHBDF2, SIPA1, TLE5, RGS19, GFI1, CXCR1, DGKZ, TRAPPC2P3, TRAPPC2P4, AC005609.2, HMGB1P22, KIR2DS5, FGR, GMIP, FGFBP2, CD53, TPGS1, NDUFV1,
TAF6L, CYTH4, YJU2, CXorf65, TSSC4, TMEM259, RHOT2, GU182343.7, PPAN, SPATA2L, TELO2, RNPEPL1, ZNF668, TRBJ2-2, TCIRG1, CAPN10, ARHGAP45, ARHGAP27, NCR3, RP11-654F3.1, FRS3, AC090018.1, CTBP1, SGF29, CYBA,
RHOG, PIK3R5, RP11-1082I11.2, CIMAP2, PPP1CA, STK10, TMEM109, ITGAM, ARID5A, DOHH, ZNF786, MAP3K3, PSMB10, FLT3LG, ABHD17AP6, TRGJP, NINJ1, SMAP2, ACTB, FAAP100, ZNF575, TICAM1, CORO1A, KCNAB2, ESS2,
RAB28P2, ZNF276, TRBJ2-1, RP11-804M7.2, MCOLN1, COPE, TOR2A, STX10, RABEP2, TBL3, NR1H2, FBXW5, LENG1, TYSND1, LINGO3, MAF1, TRBV6-2, PPM1M, TMEM222, NUBP2, CCDC88B, ARHGAP25, SHKBP1, PFN1, CYBC1,
RP11-678B3.1, CORO7, RHBDD3, TBC1D10C, IL2RG, RASSF1, ZBTB17, GPR132, MEI1, PPP4C, TAFAZZIN, CCDC102A, FCRL3, ARHGAP4, STX4, TRIM47, RASAL3, PIDD1, ASCL2, SLA, RPL36AP13, PNPLA2, ABHD8, MAP1S, THAP7,
SLX1A, JAK3, LSP1, KIR3DP1, URM1, ZBP1, ANKRD54, ZNF574, DEDD2, RBM42, SGSH, CXXC5, TSEN54, DGKQ, LAIR2, GZMH, STING1, TAP1, ARFRP1, HCLS1, MMP8, CCDC22, ULK3, TNFRSF14, EMB,
TFPT, RABGGTA, INPP5K, BRMS1, NCLN, CTU1, MIIP, AC098817.5, PTGES2, CCDC107, TRADD, AMDHD2, PGLS, APBA3, KRT2, ITPK1, NAA80, SGTA, KIR2DP1, HOPX, ZNF414, TFAP2E, NME8, REX1BD, ARPC5L,
YPEL3, OGFR, SDR39U1, HPCAL1, PIH1D1, TRMT61A, SH2D1B, OTUB1, ITGAX, TAMALIN, CSNK1G2, RASGRP2, COQ4, CYTIP, TMUB1, HLA-F, POLR2E, SCAND1, C16orf54, TMSB10P1, CDPF1, CARD9, ZNF428, TRBJ2-6, RAC2,
TMC8, TMIGD2, AGTRAP, BRF1, ITK, ZDHHC24, CYCSP46, PTPN6, PIP4P1, NKG7, VAV1, GPR65, RP11-62H7.2, POLRMT, MRPL4, C11orf68, CAPN15, LRCH4, CCDC124, KLRD1, FGD3, ECSIT, RAB11B, EEFSEC, TRMT2A

Transcription factor: TFEB (transcription factor EB)
